# YY1 (part 4 of 4)

Organism: Homo sapiens
Source: Harmonizome dataset MotifMap Predicted Transcription Factor Targets
Set type: transcription factor
Association: target gene-transcription factor associations predicted using known transcription factor binding site motifs
Measurement: association by computational motif search

YY1 transcription factor. YY1 is a ubiquitously distributed transcription factor belonging to the GLI-Kruppel class of zinc finger proteins. The protein is involved in repressing and activating a diverse number of promoters. YY1 may direct histone deacetylases and histone acetyltransferases to a promoter in order to activate or repress the promoter, thus implicating histone modification in the function of YY1. [provided by RefSeq, Jul 2008] (NCBI Entrez Gene Database, 7528)

Genes, continued:
RPS27L, NOX1, LOC100505918, STIL, KRTAP4-1, PIGR, EFR3B, MIR216B, SLC49A3, F10, FTO, CALM1, REDIC1, OR10C1, DIXDC1, ACADSB, H2BC3, MEG9, MIR4534, IL5, ISX, DUOX1, LRRFIP1, ARPC1A, MIR4720,
HS1BP3, KRTAP20-3, LINC00309, CFAP52, RTKN2, BTG2, NMI, TAB1, ERAP2, MINK1, KIF16B, SLC5A7, KAT5, GLDN, BAIAP2-DT, AP2A1, NEBL-AS1, PRRC2C, RABAC1, NBAS, TERF2, AQP1, BBOX1, TAF1A, FKBP6,
SPTB, KCNMB2, SNHG17, PPM1H, DVL1, SEMA3C, MIR3122, ASB18, MAG, ILF3, RNF168, MKKS, CFAP141, GK, MIR33B, EPHA7, BPTF, MICALL1, ICAM4, LGALS12, GRK3, SLC37A1, EFHC2, PARD6G, SDHAF1,
LINC00184, APCDD1L-DT, STAT2, EBF3, KRT33B, GAPDHS, GNB3, PCDHGB4, KLHL10, LOC100240734, CHRNB2, HTR3A, CCDC191, CMKLR2, SLC39A8, STXBP4, CCDC30, EP300, MAP7D3, MTMR9, SSC5D, SNORD114-29, EVI2B, PACSIN2, EXTL2,
KIF1B, MORC3, NUDT22, IQCK, CLSTN3, LOC100132146, SNORA14B, HMGB2, SNORD104, ANGPTL2, TACR2, CYTH3, KRT81, MIR4746, MEI1, NEU2, TEC, CDK1, PRSS57, MOB4, LOC100507334, DNAAF6, MBNL2, BCL7B, SRPK3,
BLOC1S6, ALDH1A1, NT5C3B, CCDC181, LASP1NB, FAF1, MTUS2, OXGR1, KCTD8, RCOR3, HGSNAT, MIR504, H3C7, ADCY7, RNF146, LOC729950, ARHGAP26-AS1, SLAMF1, ROBO2, EHD3, KMT2B, LOC100505716, CDH6, MIR4756, GNB2,
LY6H, SH3PXD2B, SNORD103A, KHNYN, FLII, LOXHD1, H3-3B, MAPRE2, NFX1, GINS4, PPP2R2A, SPATA13, NARF, BRICD5, CFAP298, SCCPDH, FIRRM, IL27RA, SIMC1, MOG, DCAF13, MAPK14, MEGF11, SYT7, PDZD4,
GLRA4, PAMR1, OR4A16, FAM47E, OR1J1, CLEC12A, IRF8, SMIM2-IT1, NOP16, KLK1, CCT7, SNORA15, GCLC, SCN11A, OR52B4, CLIC1, SNAPC4, SCN2B, COL5A1, COL24A1, ASCL1, CLDN14, SPTA1, EOGT, DPY19L2P1,
GMPR2, TBC1D23, PRPF40A, MIR331, PCGF1, PRX, IL17RD, CA11, MAN2C1, SRP9, LOC100507053, CAST, MIR3115, CDKN2B, C16orf96, KIF13B, RORC, DCUN1D4, STK32B, FAM89B, ITPR1, RPGRIP1, TBC1D8B, GJB7, RGS4,
ARMC6, SURF4, FGB, MPIG6B, DOCK5, POU2F3, ACOT2, FEZF2, LOC285762, SLC25A3P1, LAGE3, SNX8, SGPL1, ST8SIA3, ACOT7, B3GALT5, SNX22, CES3, SYT2, PNLIP, RPL31, DBNDD2, ANHX, FRA10AC1, ACP5,
MIR4462, ATG16L2, RIPK2, RPL15, PRR7, ACTR10, KCNN2, CLEC3A, LINC00251, GSDMD, MYH10, MYLK4, SEPTIN8, LYSMD3, RPH3AL, REM1, SLX4IP, CCL21, ADAM10, NAT9, PTGFR, BCAP29, MIR4526, EIF2A, GAST,
CRACD, RSKR, CLDN7, MIF4GD, FRMPD2, CCND1, RASSF5, DGAT2, ENG, STAB1, NR6A1, GFI1B, MAGOHB, BLK, CFAP92, EPHA1, LOC653160, DENND2D, ERMAP, ACOT11, PIAS1, NUP214, DHRS4L2, ITPRIP, POMP,
PPWD1, SPCS2, PAM, RAD23B, EREG, GABRQ, MAS1, CHD7, HRH1, SNX32, MRPL36, GINS2, SREBF2, DCAF8, ADCY10, OR5B21, CAPRIN1, KIT, FGF16, PRPH, SPZ1, TFPI2, MIR23C, CTNND1, SMS,
AHSA1, CASKIN2, CNOT6L, LGALS3BP, CNP, ABCB5, FAM161A, SNORA84, LARP4, DOK4, PLS3, PA2G4, SNORA16B, MIR888, B4GALT7, RNF175, SSTR2, TBX4, PDCD6IP, MSTO1, HSP90AB1, FECH, CREG1, FZD4, LOC284395,
EXTL1, SNORD56, BDP1, NBEAL1, HEPACAM2, CYP3A4, FERMT3, IL2, MIR934, SLC44A3, PLPBP, EHHADH, SMAD5-AS1, HMOX2, RNF25, RPL17-C18orf32, ANK2, HNRNPA1, DOCK11, MED9, LGALS2, SAMHD1, SLC22A2, CIDEB, CORT,
NR4A2, MCM3, IKBKE, NOP9, NPPC, GOT1L1, CIMAP2, MCM2, SCN1B, MIR298, RPL23AP82, AIFM3, PADI3, CLDN11, H2AC19, PTPN23, KRTAP12-1, PPP1R16B, RAD51D, ATP9A, STXBP6, FBXL4, IKZF3, SPHK1, ASTL,
PCDHA8, IL36RN, LRP8, SPATA31A6, SOX10, GPR151, RPL38, MYL3, CEP97, NRGN, MIR1253, KMT2A, SPAG9, ORC1, PPP1R3A, IMMT, ANP32A-IT1, CYP46A1, GPR6, ATP13A4, MED11, NXPE2, EIF2B5, MGC39545, RFX4,
ARHGAP32, ST3GAL6-AS1, HES6, SRSF10, HMGA1, BCAT2, HSF4, MIR548D2, TEX11, SQSTM1, CD200R1, RFTN2, ARMC5, PML, AQP4-AS1, CXCL16, CFLAR, SLC16A3, HDAC10, MIR877, PDXDC1, FAM24B, SLC9A9, PSORS1C1, PHB1,
LINC00593, FKBP5, ARHGAP12, RPRM, MIR577, SYNGR2, MIR363, DEFB135, HTR3B, ASH1L-AS1, GPX1, PRKCH, EAF1, PTGER3, KCNH3, SAA1, OTOF, JHY, PICALM, NFIA, MIR4516, OR52W1, NOP14, DDX28, COMMD5,
POU6F2-AS1, AGPAT3, SHOC2, MIR4681, DIS3L, SNORD1C, FRMD6-AS1, MOB3C, RAPGEF3, DPY19L4, CHL1, PPP1R9A, FAR1, EDNRB, DAPK2, EFCAB11, CMAHP, ERCC2, NIBAN3, SPEF2, TACO1, C2orf78, ATG12, CARM1, APOA5,
DCP1B, SARNP, LINC00314, PATL1, MEG8, HPR, TCEA1, AARS1, SLC16A1, STK25, ARHGEF28, RBMX, OR5M11, SHISAL2A, LUZP2, S100A3, FITM1, DMAC2, ADGRG7, ELF3, MTA1, H1-1, FMNL2, MAN1A1, CLCNKA,
ADAM21, TEP1, C3P1, MIR3193, C1QTNF1, GRM6, SLC44A1, LRRC55, AOAH, ENO1, ARHGAP15, C1QL1, PODNL1, DPYSL2, CES5A, DCP1A, MIR4688, TCF15, NPS, CD63, SGO1-AS1, DNAJA4, ARHGEF39, MTHFD2L, ENPEP,
PRKAR2A, IL17F, CCDC83, REEP3, SH2B3, CRYGS, IGFBP6, CDHR5, MSS51, CACNA2D3-AS1, MIR3671, LANCL3, SLC24A4, DOCK8, BSDC1, NRM, LINC00330, PPP4C, DKK4, DNMBP, MMP24, GALNT13, INE1, NTSR2, MEGF9,
MIR4503, RBFOX3, MEDAG, COCH, EEIG1, PGRMC1, DYNC1I1, POU4F1, PUM1, OR4F17, HMMR, NADK, PRKCD, MRTFA, FAM149A, BAZ1A, DKK3, FAM135A, SUCNR1, MIR146B, SGSM2, OR4C12, OR4D1, AKR1D1, LINC00658,
SSR4P1, ADGRG6, KCNJ16, CDK3, MYOM2, SGMS2, LRBA, SLC48A1, PRPF8, LORICRIN, LINC01630, MDP1, MRPL28, CDKL2, DSC2, CELF2, C19orf73, IFT43, SERPINB7, CUL1, REXO4, ATP1A1, TBX1, C1QBP, NUDT16L1,
TENT5A, PKIB, RSBN1, CASP7, SLC66A1, PKN1, NAV1, GCAT, CREBRF, ARRB1, LILRB2, ANKRD35, MIR4651, CASP1, SLC7A2, HOXD-AS2, PUF60, CDKN1B, NRL, SLC43A2, HECW2, PFN2, CDCA7L, CYP2J2, OR3A2,
GDF2, MIR655, CARNMT1, PNP, CLLU1-AS1, CDCA7, MIR4748, MYO7A, CD80, ERVMER34-1, POLB, GIPC1, SRPX2, GON4L, NMUR2, MIR4745, GNL3L, MIR9-3HG, IL18, PRSS54, TERT, ACP2, AZGP1P1, MRPL21, SPRY1,
ANXA11, SNHG8, NPY1R, MMS22L, PYGB, MIR4718, GKAP1, MIOS, GOLM1, RABGEF1, ATXN1, CATSPERG, SAYSD1, MIR206, LOC221122, SNORA36C, NOP56, SLC27A5, MTMR14, NTN4, FAM25A, LINC00333, NONO, MIR1266, MIR4632,
GSK3B, EBLN1, CCDC88A, PRPS1, STAMBP, PRPF4, NPSR1-AS1, LMTK3, MGLL, CACNA1B, SLC51A, BMP15, GRM1, NOMO1, HACL1, FLJ33581, RREB1, GAMT, CXCR3, MARS1, LINC00616, CD6, BNC2, CCDC28A, DPP6,
SLC35F3, LINC03033, SMC6, PCDHB2, HES5, MADCAM1, ATF1, KU-MEL-3, SCFD1, RUFY2, RGS10, MYO18B, LOC643441, LILRA6, CSMD3, KCNC3, NECAB3, LINC00895, MIR885, LAG3, ABCA1, DENR, HPN, FIS1, MACROD1,
MCMDC2, MIR449C, MCF2L2, MIR5090, GTF3A, PLA2G2A, RAB38, ANGPTL8, SRPK2, EGOT, DMTF1, POU2F2, HABP2, BEST3, FKRP, PSORS1C3, DBR1, DTX1, PTBP1, DUS1L, RNF220, ADAM23, MTG1, ARGLU1-DT, LOC100287792,
PRPSAP2, LINC00261, GHRL, CAMLG, CASP9, KLHDC1, ORAI3, HPN-AS1, GPR17, FMNL1, C1R, ARHGEF19, PLEKHA5, RET, FRZB, DENND10P1, IFT38, C1orf115, PPCS, LHCGR, AURKA, OR52I1, MIR3659, KRT17, DDR1,
DYRK3, MIR3666, CA5BP1, ACACA, SLCO4A1, CPXCR1, AFP, PPP3CC, ARHGAP5-AS1, MIR658, SMIM5, DDI1, GSS, PRSS45P, CKMT1B, AMDHD2, PHLPP1, SERGEF, OR5AK4P, C21orf91, OAZ3, ARHGAP29, ABLIM3, NFIB, SH3RF2,
KLK6, ANKZF1, SESTD1, CABYR, FDPS, RSPO4, CXorf65, SUSD1, AMELX, CDCP2, CYP4F12, LOC154872, MB, SIRT3, ICOSLG, BCL2L2, SLC24A3, AR, LYG2, ALDOA, DCUN1D1, MATN2, POR, MIR4304, RND2,
PLA2G6, KIF22, PLEKHA1, TDRKH, KCNIP4, CHTOP, SMARCAL1, NAA20, ARHGAP20, AAR2, RGL3, DEFB118, COPG2, CORO6, NTPCR, HTR2C, AQP11, LYRM4, EXO1, NFIX, MIR211, SPINK6, LACTB2, RAPH1, MED18,
MAP4K2, HSPB3, QRSL1, PLA2G7, OVCH2, FAM111B, IZUMO1, LOC100506474, CEBPA, CARNS1, ATXN3, KLK7, ASCC2, DLGAP1-AS1, SLITRK3, MIR1272, DRG1, NEO1, RAB22A, ASCL3, RTL1, AJAP1, LOC100507462, CACNA1S, LINC00381,
INO80E, ARMC10, LOC400655, NPTN, ITM2A, PNRC1, SLC38A7, G6PC3, TEX26-AS1, TAS1R1, SLC35F6, RAB11FIP3, ANO3, MPP2, CHST7, GPR107, MCF2, SETDB2, PUSL1, IFI30, GJC2, EXOSC8, CIP2A, CDKAL1, LHB,
AFDN-DT, MX1, STAP2, MARK3, PLAC1, RTBDN, PRMT5, RFC4, SEMA4A, SMG9, CREB3L2, TANGO2, GNAZ, CGB3, GJA5, MT1B, SNORA35, MESD, DDX39B, TAOK1, DMP1, ACAP2, CILK1, LAMA2, CCDC71,
CDA, MAGEA10, GHDC, DNA2, RFLNA, SVOP, TCF23, C19orf81, CPXM1, NOTCH4, NIT2, CLTA, MED12, GTPBP10, FAM168A, SLC6A7, NFE2L2, GJB2, GSTK1, OPTN, STRN4, IL18RAP, CCNO, MED29, MNAT1,
SLC15A3, FBXO10, KCTD17, KCTD5, DLGAP1, CRISP3, EBF2, NKIRAS2, ABHD8, SLC35E3, MYO18A, DAB1, CD1D, BASP1-AS1, CSNK1A1, CCL11, POU4F3, NAPA-AS1, DHRS12, DBH-AS1, GNRHR, SIPA1L1, C8orf44-SGK3, LOC100505666, CD3D,
SUN5, GTF2IRD1, RBKS, RNASEK-C17orf49, ACSBG1, MAGEE2, PALD1, DDX60, NCOR1, MIR4696, SEMA5B, PSD3, EPHB6, IP6K2, PTGS2, LRRC19, COA1, KIF18B, CLRN1-AS1, LOC646268, DRGX, AMY2B, ERAL1, CPN1, MIR4669,
ATP5MF-PTCD1, APBA2, LOC100129046, BYSL, KLHDC9, ALDH1A3, ECHDC2, NUP210, NLGN3, SRPX, RMDN2, NR2E1, MIR4464, ASPHD2, JAKMIP3, RPS5, EGFR-AS1, LSM11, MIR3129, RSBN1L, NCAPD3, BMPR1B, AZIN1, PSAP, GCOM1,
SMARCA5, AKT2, MAPT-IT1, PIGS, TADA2A, MIR4451, MALL, EDN3, SERTM1, PARP2, SHFL, SCN8A, MRPS5, SIM2, DCDC1, KIF26A, MRPL48, NFIC, MIR4284, RIIAD1, SLC6A2, CD5, RRP9, CAPN2, NDE1,
SCML1, ITGA6, PTAR1, SHROOM2, LYN, SEC31B, IFNB1, OR6C74, ALOX12B, EEF1AKMT1, SNORD23, LINC00911, ERCC3, RAP1GAP, GADD45A, NEB, MIR591, TAP2, DRC8, SNTA1, MIR890, SCD5, FAM241B, OR2AE1, ADAMTSL1,
SPATA20, RPL39L, FBXL21P, CENPT, BARHL2, LOC100130238, LCN6, SRD5A3-AS1, LINC00951, MON2, ALOX5, LOC401557, MIR4686, COPS7B, NPY, FER1L4, PLCD1, CSNK1G2, CHCHD3, CMPK2, SMR3B, SLC4A7, LINC00523, ANGEL2, NAA35,
HSPE1-MOB4, DLL3, PRNP, MIR4716, KIF20A, AGAP1, ETV6, EBF4, GABBR2, MAP4K4, FSD1, ADGRD2, ADH1A, CPNE2, SYNDIG1L, LOC100288778, LINC02914, MIR454, MBNL1-AS1, PLA2G2F, INPP5J, MFN2, KATNAL1, MYOF, GRIN2B,
MIR3182, OR3A4P, DNPH1, CLRN3, CKAP4, PTPRJ, GH2, MOGAT3, NYNRIN, ATP4A, C1QL4, SKIC2, FAM13B, GGNBP2, HS3ST1, FAM186A, HLA-C, SNHG10, ALG3, CAND1, HDGFL1, ASPDH, SMARCE1, MYO1B, MIR451A,
OR8I2, SDC2, PPP4R1L, SLC12A9, SPATA13-AS1, HIVEP1, C19orf18, KIRREL3-AS2, CXADR, CHST3, CHD2, PACRGL, STBD1, PAGR1, SCYL1, SFTPB, LINC00880, MEIS1-AS3, DLEU1, CASTOR3P, DCC, FBLN7, NGF, SLC47A1, FOXA3,
MIR4709, CDK18, CLDN1, IL25, SLC35F2, CTHRC1, CD74, MIR628, ERCC6L2, SIX2, GPR50, LOC100133286, MON1A, ENTREP1, ARHGAP22, BGLAP, RMI2, IL27, SLC66A1LP, MROH6, LINC00299, SELPLG, IQCJ-SCHIP1, PFKL, SMPD3,
DSCR10, EMSY, AURKB, SDC3, PRKCE, MIR455, DST, ADK, IL16, TASOR2, RARRES2, EHBP1, IKZF1, CDK16, LOC90784, MARCO, CGN, MLN, DBX2, LHPP, GYG1, HERC2P9, PPP2R2C, CNOT4, INSRR,
CT62, AVIL, MTAP, CHRM5, PHF8, NDUFA8, NRF1, FAM91A1, SLC9C2, OR51B2, PRR15, C1orf116, CELSR3, LOC100130357, C1GALT1, HLCS, IDH3B, CNBD2, DHX35, RLBP1, FBXO16, OTUB2, KRTAP1-3, IMP4, TBC1D4,
MIR196A2, SUSD3, PHF21A, SNORA70F, PRDX3, PCBP2, SLC39A7, MRTFB, MIR4491, CYP2W1, GSC, CCM2, IFIT1, ATP5PD, FGD5, SYT8, FABP5, FJX1, FIGNL2, DEXI, GPR31, PRKCA, MRPS18B, MIR4265, PTPRK,
NT5C1B, PLK3, KDM3B, NR2F1, EMD, KDM5C, ROS1, CAB39L, APEH, SMIM3, PSPC1, NDUFV3, MRPS17, C12orf60, PBX3, MIR190A, PRM2, DNM1, PEX5L, PEX26, LHFPL2, TAGLN, KCNA2, P2RY10, PLEKHJ1,
GTSF1, EMILIN3, LRRC14, ACCSL, MIXL1, KLHL3, CYTH1, DDHD1, MIR761, POU2AF2, RSU1, HTR1A, RWDD2A, MIR889, LYNX1, SPINK14, PRRX2, CRTC1, CYP4F8, SCFD2, ARHGEF16, C10orf62, CCDC14, FUT8, P2RY4,
AKR1C1, RNF150, LRFN5, GRHL1, LOC388942, SGCA, AUTS2, SYNDIG1, PEPD, FAM111A, FGF20, BCL7C, PCOLCE2, CAMK2B, DNAJC3, RXRB, MIR96, SOD3, CDC14A, ADORA2B, SRCAP, MEF2C, KCTD12, BTBD3, IFI16,
CNR1, LOC401320, SLC22A17, TATDN3, CIMIP2C, SEC22A, ARL1, CHST6, EDF1, PCNX2, PROCA1, TADA2B, PCED1B, SUSD4, LOC645434, FZD9, METTL5, RIPOR1, EPHX1, PDIA4, TSPOAP1-AS1, ENAH, ANKRD54, PLEK2, PPIE,
DCAF11, EXOSC10, FOXA1, NACC2, MYOG, R3HDML, SIRPA, OR6C1, LY6D, AHR, CIAO2B, PCYOX1L, SLC25A25, ACOT8, BTBD19, MAOB, MIR548H4, CNIH2, OR2AP1, ERC2, GZMA, LINC00926, DNAH6, RGN, KRT33A,
KCNH4, EFHD2, SSUH2, SHH, LINC00642, AMBP, OR2A9P, STAU2, RBPMS2, CADM1, MIR4330, STARD4, AAK1, ELAVL1, STAR, SRD5A2, RIC8B, SACK1D, FAM78A, METTL1, B4GALNT3, BCOR, S100A13, KLHDC7B, GPR20,
QARS, CCDC85C, ARHGAP44, SMIM29, ERI2, ISY1, BAHD1, LINC00929, LY75, SPP2, MED1, IRAK1, RNF182, PRRG2, ADD1, H1-6, DIRC1, CCBE1, PPP1R13B, DNAJC30, HLA-DRA, ETF1, POLR3E, LBP, COPS4,
NRXN3, SERPINA5, DECR2, HOMER2, LOC654841, FAM234A, PIGV, CTRC, CYB561A3, IFNA8, GLT6D1, FMN2, IL13, EDARADD, RP9P, INKA1, GPS1, PPCDC, NBPF10, CD4, DEF6, LINC00629, C3, DISP2, PADI4,
CFAP157, MUC17, ENKD1, NANS, SCARNA5, CDYL, C1orf50, SF3A3, OR52B6, MIR200B, LOC145837, RUVBL2, HIPK1, PODXL2, MIR181D, STX4, MORN2, FRMD4B, RCOR2, MIR199B, CASP3, PPP1R21, CAHM, CCL16, EIF3L,
CCL7, MIR593, MYOZ1, SOCS2-AS1, CIAO2A, FBL, MIR3165, LXN, TEX9, LINC00598, RTN4R, ASB16-AS1, AFM, LZTR1, SLC38A4, RDH8, IGSF9, EPN2-IT1, LOC100500773, ASF1A, ACVR1B, PAQR5, DNAH2, GPR87, LOC389895,
MIR4529, PATZ1, INPP5D, NCRUPAR, MIR3141, COL6A1, RAB11A, B3GLCT, MIR496, NIPBL, CTTN, ITGA11, PSD2, GSTO1, KAT7, SHISA9, FRMD6, LINGO3, SYNE3, LINC01816, KCNIP2, NCAPD2, MIR4695, HAUS7, CCDC60,
PRPF39, CAPZA2, NXF5, DPCD, MIR3167, OR4F15, APC, MFAP3L, CDH26, MIR1185-2, ANAPC4, LCNL1, EPRS1, SFXN3, FAM180B, IZUMO4, LOC100506071, EZH1, SMG7, FMO5, COL4A5, CISD3, KNOP1, FBP2, RNF43,
MIR548H3, ATP9B, SAMD13, ST7L, NUSAP1, FAIM2, CLDN3, RYR2, RHOH, IGF2R, RPS6, ATXN7L2, EVC, ADAMTS6, C3orf80, ARHGAP19, DDX52, LINC00323, SELL, SORL1, KRT1, REEP2, CC2D2B, KDM2A, HK1,
HIGD1B, CATSPERZ, SLC24A2, KRTAP4-3, RHBDF2, LINC02817, MIRLET7G, SNX7, MIR16-1, GHITM, RAP1B, PPP1CA, KISS1R, CRYBB3, FAM124A, BOD1, CCP110, MCC, NRAD1, MIR4260, TCEANC, AAAS, RPRD2, LOC100507424, NOXRED1,
C6orf132, SPTY2D1, CPZ, NOL6, PPFIBP2, SH3TC2, MEF2A, ACTL7B, MC4R, HOXA7, ARF3, PKP3, RDH11, CNIH3, MACROH2A1, PIGQ, CPA2, NCKAP1L, SPPL3, NFAM1, MIR3160-1, PCDHAC2, MAP4, GGACT, POLR2A,
MS4A3, SLX1B-SULT1A4, DLEC1, DROSHA, RANBP9, PPP4R4, PCYT1A, CRYZL1, C11orf42, CWC15, MAPRE3, PAF1, DNTTIP1, SDCCAG8, CMTM8, PTTG1, ACTR1A, MIR4776-1, IGFBPL1, ABCC1, SEMA3F, ABCA5, MYCBPAP, DLC1, RALY,
AK9, RCVRN, OR11G2, MACF1, PXK, SPEN, GLIS3, FLJ23867, FBXW9, CHAT, NOS1AP, SLC16A2, ATP13A3, CACNA1G-AS1, GABRE, RGCC, GBA2, GFRA3, KMT5C, JARID2, GTF3C4, ANAPC13, ADCYAP1, SPATA16, ANKRD34C,
MAP3K8, PDGFB, RPL5, H2AZ2, CCNJL, HDAC3, INMT, HS6ST2, SEMA3D, IFI6, ADARB2, HPCAL1, PRRG1, COL1A1, CDC5L, AEBP2, ECE2, SNORD2, ATP2C1, MIR196A1, PLAC8L1, MIR1976, BACE1, PABPC1L, SMAP2,
SNX24, SNORA58, CHCHD1, SEPTIN4, RAB27B, PDLIM4, PLCB4, EGFR, MIR4803, CHRNA1, CRACDL, SLC39A9, HBP1, ACTL7A, LRRK2, PAX3, GCNT2, FERD3L, GLRB, SENP2, SLC71A1, SYNGR1, SRM, RNF148, BPIFA4P,
AOPEP, CABP4, SLC13A5, HOXA13, SERPINA1, PIP5K1C, MTSS1, PF4V1, SLURP1, POU3F2, PALM3, SERPINA3, KPNA2, GSTM5, PPARA, SAMD7, MIR4432, GPC3, SLC46A3, EIF2B1, EXOC6B, MBOAT7, PRDM5, SLC12A4, ADARB1,
DFFB, AJM1, MIR3123, SFTPC, CRIP1, OR2V2, PPP2R5D, GNAI1, PNPLA7, CES1, KLHL32, SEC16B, INSYN1, RNF138P1, LRRC72, CRAMP1, PSMD7, MIR4796, MIR3936HG, DPY19L1, KRT35, MIR564, RPS14P3, MAP3K10, CLRN1,
MIR4658, BAALC, MIR4269, ECI1, DGCR8, PLA2G15, SLC25A1, GPR19, CTNNA3, MIR329-2, GALT, ADAM3A, MAPKAP1, CBLN4, KRTAP23-1, CHST11, NR0B2, SYCP3, NIBAN2, HLA-DQA1, DEFB132, RADX, LNX1, CALCB, ELOB,
LPIN3, NDRG2, MCM10, KIF7, RNF20, PCGF3, SLC14A2, MIR101-1, APOBEC2, FNDC11, ATP6V1H, MMD, MALAT1, LOC642852, SYMPK, CPT1C, MAP3K9, NEK10, MYH13, CNNM4, AKAP5, MRGPRF, PALM2AKAP2, PTN, PDE4C,
MIR4291, DUSP12, DDHD2, PI15, EPN2-AS1, SOCS6, BANCR, HSPB7, MIR1178, ANXA7, ESRRB, MMP9, RASSF1, SNORA59B, GBA1, P3H1, SCOC, MCCC1, TBC1D25, DGKE, LARS1, CLDN15, FAT1, COPB2, RNF115,
NME3, RBM42, ATP1B4, PTPN18, KIAA0040, MED25, DHPS, NECTIN4, PIK3C3, LOC100130298, PCK1, MIR301B, MIR660, MCTS1, ADRA1A, C1QC, SVOPL, KRTAP2-3, HULC, MICU2, SAMD8, LGALS7B, LINC00609, NECTIN3, LINC00649,
TLCD3B, NANOS1, SFPQ, MIR4637, SLC10A6, EEF1A2, MIR4766, SRP19, YJU2B, EIF3K, IL26, CLDN16, BRAF, MIR4301, KL, OGFRL1, CEACAM16, ELK3, RAF1, NOSTRIN, PDLIM7, ACYP2, MTCL2, HACD3, POFUT2,
LNP1, BFSP1, MIR548AI, CTNND2, ACKR5, QTRT1, ARHGEF4, CHPF, FBXO24, CEBPG, PTTG1IP, FOXD4L1, OR3A1, HOXC4, NFYB, SLC32A1, MIR3186, AKAP7, GPR26, MAPK12, DMXL1, LOC284950, MCEE, PDAP1, STRADB,
PCDH8, DUSP6, RNF216, IAPP, B3GAT1-DT, PARG, CDKL3, MIR4721, ACSL1, FLNB, GAN, CDH15, MYPOP, NFIL3, PPRC1, MIR374C, MPP1, TENT4B, TANC2, DNAI1, PADI2, B2M, DNM3, PPIP5K1, OBSCN,
EPG5, COBL, HHLA2, MIR4691, NR2E3, NUDT4, SERBP1, RPP25, LVRN, NECAP1, GCLM, EVL, MIR589, SAMD1, GSN, CEACAM4, BOLL, MIR4505, DTHD1, RBP1, ANTXR1, RBM28, B3GNT7, MIR4800, SEC16A,
DZANK1, PIN4, OLFML2A, ST3GAL5, PRLH, LINC00570, PLPPR1, H3-4, SCARNA14, AOC3, LOC728989, MIR4743, GABRR3, SIL1, SREK1, COPG1, FHOD3, LARGE1, KDR, ABCA13, NOTUM, CTAG2, GSTZ1, KCNQ1DN, ARMCX1,
LOC100506388, C8orf48, HSPH1, ELOVL3, FAM163B, ARL15, MIR3661, SPINK13, GRM8, GAPT, GPR156, PSMG2, CARINH, ONECUT1, CAMK1D, ATG7, PDPK1, ASPH, MIR3685, SLC1A1, IQSEC2, RNASEH2B, AK2, PRSS46P, GPT2,
SEC11C, MIR4646, DCBLD1, MEP1B, RAVER2, TCF21, HOXD12, CBLL1, CNTN6, CCDC13-AS1, SPACA5, KRTAP13-1, H2AC16, MIR574, CCT6A, GAPDH, AVEN, OR5M3, TDRD10, C6orf15, LCN9, CD79A, CSNK2A3, MAT2B, CST7,
FH, ALKBH5, PRMT8, RPL7A, LZTS1, EMILIN2, FANCL, LDHAL6B, MYCBP2, COL4A3, EPAS1, KDM3A, ADGRE3, IHO1, MORC2-AS1, CENPS, SIGLEC10, ASB14, BPI, GTF2E1, MT1M, LRRTM2, RNF31, ARMCX5, COX20,
SLC25A22, ABHD16A, NOP53, OR4K2, PDE4D, FANCM, B3GNT5, SLC16A8, FNDC8, CD2AP, MIR1468, LIPE-AS1, SORCS3, PLCD3, ANKS3, MBNL1, LOC441204, DAXX, NRDC, GPT, SNORD84, SERINC3, LOC284788, LINC01599, A3GALT2,
DOC2A, CUEDC2, ST6GALNAC3, DISC1, AFTPH, FLG, DLL1, POLD3, RXRG, ABCC10, SECISBP2L, KMT5B, MYL12B, CREB3L3, C2orf80, MIR3156-2, PPFIA1, CCND2, DPEP2, MIR491, RDH5, CPAP, PTGER4, FAF2, ATF6B,
ALPG, SCNM1, LY6G6E, HAPLN3, CCL22, SLC10A4, KLHL24, DDO, SNORA25, FANK1-AS1, PMS2, AP5S1, SNORD37, EML6, PLEKHH3, CHIA, PROSER2-AS1, FRRS1L, LOC257396, RFX7, COG4, HSPE1, ABL2, KCNE2, SLC26A2,
MIR221, CYCSP52, DHRS3, DNAH9, ATP5ME, H2BC18, CLEC3B, PDP2, SRP68, CERS4, SLC17A7, SCAMP2, ADPRS, FLRT2, G0S2, INS-IGF2, ATG9B, ETS2, METTL17, CPSF7, RPA1, LINC00114, CDC42EP3, AHI1-DT, ACTR3B,
SDF2, SMARCD2, IL6, PTPN3, JAG2, NT5C1A, ARHGAP28, HOXA10-HOXA9, JAK3, OAS2, EDN2, RPL3, SCARNA22, SHTN1, CCDC117, NCMAP, NR1I3, TEX2, COL14A1, RNF26, ARHGAP11A, IFITM5, CMAS, HNRNPH3, CACNA1C-IT3,
ENO2, MUC5AC, OR2T29, MIR4295, AHNAK2, RASGRF2, PTPA, POLR2K, DLG3, NKX2-5, RAB36, IFI27L1, PIK3CG, SDAD1, C8orf34, CEP89, MIR4321, NPAS1, LHX4, LOC375196, CREB3, CLEC10A, DEFB103A, MEIOC, CDH4,
BRD7, DIPK1B, IRF4, MUC5B, CYTH4, CNPY1, HEXA, PSORS1C2, CASTOR1, BLCAP, LY86, CDK11B, C1orf198, GINS3, TAL1, EPC2, SYNPO2, RUFY4, PCDHGA9, RACGAP1, LINC00626, NGRN, ENHO, EFCAB12, GIMAP5,
FANCD2, SLC25A47, DDX53, CLCN1, NEUROG2, SWI5, SPRYD7, NUP85, SPSB3, TESMIN, CYP11A1, CRYGB, HOXB8, RBM6, KAZALD1, HLA-DQB1, KYAT1, KCNAB1-AS2, MIR3175, MXD3, ALMS1, PSMC3, SH3RF3, CLDN19, LRRC31,
ST3GAL4, CPNE1, LGI1, DDIT4, SERPINB8, SLIRP-OT1, LOC284080, ALOX5AP, FASTKD3, BCORL1, RNASE10, KCTD6, KCNK7, EME2, PHC2, GLCCI1, PCNA-AS1, HDAC8, SMC1B, SLC60A1, KCNQ1, LOC541472, ARL9, PNMA6A, CSNK2A2,
MAPK1, FBF1, NCF4, TEDC1, GABPA, LRRC71, CAP2, EFNB2, MPPED2, ASGR1, ADNP, OR1L3, IFIT5, SVIL, CENPN, LINC00479, CR1L, PKP1, WDR97, H1-8, RASL11B, MIR1276, FBXO41, PRKG1-AS1, ADCY4,
ANKHD1, CRAT, HTATIP2, GPR135, MYO9A, EIF2S3, ENPP4, SCN5A, CYP4B1, NKD1, ANAPC16, IER5, ATP2A1, SLC35A4, HSPA4, ASB15, MIR1206, STK11, CPNE3, PAXIP1, OR4C13, NRAS, LDLR, NKAIN2, CENPS-CORT,
HBS1L, MIR376C, PROX1, RNF186, GBP4, MT1G, CDKN1C, SLC22A3, GIGYF2, MISFA, CNDP1, ISCU, SNORD113-6, MRPL19, CCDC178, MIR135A1, RB1, ORM2, PPP2R3A, ACSL6, LAMTOR4, FALEC, EPO, ADGRE2, MIR5092,
CLSTN2, PSMG1, OR52N2, CHMP1A, OSGIN1, MARCHF9, IL22RA1, GPR34, CITED4, RASD2, GUCA2B, ARHGAP26, HPVC1, AMPD2, TBC1D22B, NOBOX, RGS12, SOCS2, FOXF2, RHOT2, HYDIN, MTHFD1L, LINC01148, POU3F4, RTL10,
HPSE, CCDC93, LRRIQ4, LRR1, MAPT, AP4S1, DSCAM, PIH1D1, ARPC4, GXYLT1, MIR573, LYRM7, MBD5, PLPP4, MRPL43, OR8J3, MAPK8, IL21R, FMO2, FAM185A, RAB4B-EGLN2, PHETA1, IRF2BP1, CELF3, BRD8,
CYP2E1, PWWP2B, KRT16P3, HSD17B4, ARFGAP2, LTB, TET3, DDRGK1, SH3RF1, EBLN2, RHPN1, DDB2, CYP4V2, FLAD1, PITX3, LRSAM1, BPESC1, MBTPS2, LINC00922, MXD4, MIR1343, MPHOSPH9, CFL1, DOCK10, P4HTM,
CST11, SLC25A26, MIR802, NXPE1, SHANK3, CCDC6, KRTAP4-5, SMDT1, LOC285484, N4BP1, EYA1, MRGPRD, EXOSC7, CXorf38, CYB5D1, SDHD, HSD11B2, PGM2, MSI1, PDX1, NYAP2, STXBP2, INSYN2B, HAVCR2, PRXL2B,
AADAT, CDK5RAP2, MAP3K14, LOC100288181, HLA-DPB1, ADAR, JOSD2, SMPX, SHANK1, ODAD1, NAA40, BARX1, TDRD7, CDC42BPA, GNAS, MECR, MVB12B, LMAN2L, GPR157, C1QL2, RAP1GDS1, KCNV2, SLC30A8, NFATC2, LEF1,
SWSAP1, SBK1, MESP2, EFR3A, PLPPR2, PLCB2, NUP98, IDS, SNORA40, GADD45G, TBL3, MB21D2, CDIPT, SH2D7, SHROOM3, CHD1L, DNPEP, LRRC56, FDX1, RUNX1T1, PHF19, ENOX1, H2AX, TAS1R3, NAP1L5,
STOM, PLCE1, FAM174B, MIR205, CHMP1B, C1GALT1C1, ADRB2, CNGA4, ADCY1, GPX7, ANXA2P3, SOBP, NPNT, KCNIP1, NOS3, GLIS1, FAM226B, HSD17B2, ADAD2, CSHL1, PYCARD, PRKAR1A, PHOSPHO1, TEAD2, CAV3,
L3HYPDH, SBNO1, SPATA8-AS1, CAMK4, HCRTR2, PIM2, NFATC4, ENY2, GALNTL5, MIR4797, MPPE1, KCTD2, GHRHR, LINC00265, MCCC2, DOC2GP, AGPAT1, MOV10, CPED1, NETO1, STUB1, FLG2, NDUFAF3, SHLD2, LIN28A,
FBXO34, HOXC9, PKD1L3, EML5, RPL17, HCLS1, KRT24, PZP, CBLN1, SOAT1, RIN1, GREB1L, BMERB1, TBC1D14, KCNJ9, MIR190B, SPEF1, KCTD1, DLX6, RUSF1, PRSS56, LOC100505718, CD79B, OVCA2, NAAA,
B4GALT2, NOL3, ISG20, RIOK1, SPINT2, NTRK3, PABPC4, RIPPLY1, PLXNA3, MESP1, FCMR, MSL1, MAD1L1, TCEA3, METTL21A, CHRNB4, RARB, PRKAR1B, DNAJC14, LUC7L2, ANO5, HTT, ACBD6, BOLA2, FKBP11,
RAB11FIP4, DMD, TAAR2, LARP7, KLF1, ITGB4, SCRG1, SNCAIP, ARHGAP33, IQCJ, BRCA2, FUNDC1, NCOA4, HELZ2, RSF1, PPFIA2, SNX18, INSL3, SSH2, MIR4673, PPAT, PRSS3, RGS5, RBBP8, CPA4,
PLXDC2, SMARCC1, HAUS5, CHRNA4, MRPL40, SYT14, PAFAH2, HIRA, OR13H1, PPP2R5A, JDP2, COL25A1, CRYBG3, DEFB121, SMAD5, ABAT, GRAP2, FHOD1, SGSH, COG5, TBX6, FRS3, STRAP, CCNJ, SYCP2L,
RAB14, SOFU1, CDH23, LOC644215, INTS15, ATP6V0B, SH2D6, MAP3K4, MMP19
